Organism: Homo sapiens
Source: Enrichr library Rummagene signatures
Set type: gene sets mined from supplementary tables of open-access papers
Resource: https://rummagene.com/

Labelled up (366):
IFITM3, ANXA1, APOL3, SLC22A10, IFI35, NFIA, LILRB1, RIN3, GIMAP4, CERKL, CH25H, ITGA9, PPDPF, TDRD7, PGAP1, GMFG, ZNF618, NLRP3, APOL6, RIGI, GCH1, SAMD9L, SDR42E2, IFIT1, POGLUT1,
FERMT3, AIFM3, TPTE2, SDC3, USP15, MUC1, CNTRL, MX2, UBC, FYB1, CTBP2, ISG20, AP1AR, ANXA2, SIGLEC1, RPL28, SHQ1, PLEKHO1, SLC31A2, IL17RC, DACT3, TMEM102, SLC22A25, AARS1, IFIT3,
EPSTI1, CLYBL, HAPLN3, IFI27L1, ANKRD12, C1QC, UBE2L6, CST3, GIMAP8, STAT1, JUNB, C2, TNFAIP3, YIPF4, OPTN, TAP1, NLN, CXCR4, MT1X, UBB, GUCY1A1, CEBPD, MPC1, PRELID1, TNRC6B,
WASHC2A, UBTD2, PSMB9, MITD1, SCAPER, KCNMB4, SLC38A9, OAS1, JAK2, BAZ1A, WARS1, CD74, OAS2, RAC1, MT-ND5, MYCBP2, ADAMTS2, LGALS9B, PRKCE, ALKBH6, PSME1, HCK, RNF222, HLA-DRB4, CIITA,
CALM1, HSPA1A, GBP5, CAMK2D, SIGLEC24P, TMEM129, RPS29, TPTE, CD163, HLA-DQA2, CUL1, EIF3G, FGL2, FAHD1, WASHC2C, METTL6, HEG1, STAT2, IDO1, KLF2, LAP3, SLC2A13, RUFY4, SLAMF7, INSYN1,
KCNMA1, VAMP5, SECTM1, CD38, DMD, RPS13, LGALS9, CMPK2, IFI27, ZFP36L1, CD52, HLA-DRB1, USP18, APOL1, MAP3K15, ZFP3, NCF1, ZBP1, CALR, LILRB2, NCF1C, PURA, EVI5L, GIMAP5, LIMD2,
PYHIN1, RAB20, CALHM6, VSIG4, DYNLT1, SP110, CLSPN, NPC2, CXCL9, SCN10A, PSMA6, GBP1, AUTS2, NCF1B, CXCL10, RNF213, PSTPIP2, NUPR1, NFKBIA, RSAD2, PHYKPL, ATOX1, GRAMD1C, VPS29, ISG15,
TMSB10, EFNB1, HLA-DMA, SMCHD1, ESCO2, PLA2G7, IFIT1B, IFITM1, ABI3, IRF7, PUM1, C1QA, PSRC1, LILRB5, ACP2, PRIM2, TM7SF2, PSME2, ATP2B2, AKAP7, LYZ, BLVRA, SIRPA, CYBA, VKORC1L1,
SNX10, MAT2B, HLA-DQA1, S100A11, USP42, ODF2, HLA-DQB1, AGBL1, ZC3H12A, SERPING1, SSB, PNMA5, FLT3, HLA-DQB2, CIAO2A, LILRA3, MT2A, IL17RA, LYSMD2, CD68, FCGR1BP, SMIM14, LY6E, ZNF569, B4GALT5,
CSAD, FCGR3B, IFI44L, TPH1, MT-ATP8, GRN, TRIM7, ATP10A, RPL31, S100A6, LILRA4, CLEC4E, LILRA6, FHL5, HVCN1, P2RX7, IFITM2, BTBD8, FCGR3A, PILRB, S100A8, AIM2, GARIN2, DDT, LGALS3BP,
LILRA1, CD63, CX3CR1, ERLIN1, HNRNPAB, TMEM123, ANKRD22, FFAR2, SDAD1, HABP4, TRAPPC13, CACNA1A, PROK1, CYSTM1, EIF2AK2, LGALS9C, TRPM3, TAP2, SRGN, POLA1, CSDC2, HLA-DRB3, ID2, PRR16, MX1,
MSR1, XAF1, OAS3, EIF5AL1, MKNK2, EIF5A, PARP9, KHDRBS3, DDX60, DMWD, RBX1, SLFN5, TYMP, PARP12, ARHGEF15, PARP14, USP41P, POMP, POC5, ANXA2P2, SPATS2L, IFIT2, SIGLECL1, GIMAP7, KLHDC7B,
SKAP2, S100A9, TLR7, PLAC8, EPB41L3, C1QB, MYOF, FMN1, RPS28, APOL2, SCO2, NT5C3A, TDRD12, YWHAB, KMO, FCGR1A, CTSS, WAS, OLFM2, IFI44, IFIH1, GBP3, SLC22A9, S100A10, S100A4,
TGIF2, MEFV, EREG, RBM25, HLA-DRB5, KLF9, B2M, SOD2, NEXN, DNAJA1, MCM4, TUT7, DDTL, PHF11, SP100, LILRA2, GLRX, NAGK, HELZ2, IDNK, CCT5, SRGAP1, CPVL, LRRC61, GAK,
HLA-DRA, ATCAY, IFI27L2, PLAG1, GBP2, PSMA4, KANK1, GPATCH1, TNFSF10, APOL4, UTRN, CPEB3, NTHL1, OTOF, MNDA, CDC42EP3

Gene set: PMC7176434-aax9856 Table S9.xlsx-up - CT00A-feature
Study: PMC7176434
